Organism: Mus musculus
Source: Alliance of Genome Resources disease annotations
Evidence codes: IEA electronic annotation; TAS traceable author statement

Associated genes (1):
- Alpl (alkaline phosphatase, liver/bone/kidney): implicated, TAS (Alpl<tm1Sor>) PMID:7550313 | implicated via orthology, IEA based on ALPL (Hsa)

Disease: childhood hypophosphatasia
A hypophosphatasia that has material basis in an autosomal recessive mutation of the ALPL gene on chromosome 1p36.12.
Identifier: DOID:0110915
Synonyms: hypophospatasia, childhood
Parent terms: is a hypophosphatasia
